# profilin binding

Organism: Mus musculus
Source: miEAA, miRPathDB GO Molecular function mature

microRNAs (1):
mmu-miR-16-5p
